Organism: Mus musculus
Source: Gene Ontology annotations
Aspect: biological process
Evidence codes: IBA biological aspect of ancestor; IDA direct assay; IEA electronic annotation; IGI genetic interaction; IMP mutant phenotype; ISO sequence orthology; ISS sequence or structural similarity; TAS traceable author statement

Genes annotated directly (23):
- Acod1 (aconitate decarboxylase 1): involved in, IDA PMID:23609450; IBA
- Atg12 (autophagy related 12): involved in, IDA PMID:17709747
- Atg5 (autophagy related 5): involved in, IDA PMID:17709747
- Aurkb (aurora kinase B): involved in, ISO
- Cactin (cactin, spliceosome C complex subunit): involved in, IBA
- Ccr1 (C-C motif chemokine receptor 1): involved in, IMP PMID:15557190
- Dhx58 (DExH-box helicase 58): involved in, IMP PMID:21525357; IEA; ISO
- Drd2 (dopamine receptor D2): involved in, IMP PMID:23242137
- Grn (granulin): involved in, IMP PMID:20026663
- Havcr2 (hepatitis A virus cellular receptor 2): involved in, IMP PMID:22842346
- Ifi207 (interferon activated gene 207): involved in, ISO
- Irak3 (interleukin-1 receptor-associated kinase 3): involved in, IMP PMID:12150927
- Nlrc3 (NLR family, CARD domain containing 3): involved in, IMP PMID:24560620; IBA
- Nlrx1 (NLR family member X1): acts upstream of or within, IMP PMID:21703540
- Nmi (N-myc (and STAT) interactor): acts upstream of or within, IDA PMID:23956435 | involved in, IEA; ISO
- Parp1 (poly (ADP-ribose) polymerase family, member 1): involved in, IMP PMID:35460603; ISO
- Smpdl3b (sphingomyelin phosphodiesterase, acid-like 3B): involved in, TAS PMID:26095358
- Tnfaip3 (tumor necrosis factor, alpha-induced protein 3): involved in, IMP PMID:23609450; IBA
- Trafd1 (TRAF type zinc finger domain containing 1): involved in, IMP PMID:18849341; IBA
- Trim21 (tripartite motif-containing 21): involved in, ISS; ISO
- Tyro3 (TYRO3 protein tyrosine kinase 3): involved in, IGI with Axl, Mertk PMID:18083102
- Usp38 (ubiquitin specific peptidase 38): acts upstream of or within, ISO | involved in, IEA; ISO
- Ywhaz (tyrosine 3-monooxygenase/tryptophan 5-monooxygenase activation protein, zeta polypeptide): acts upstream of or within, ISO | involved in, IEA; ISO

Genes annotated directly: acts upstream of or within, ISO (8):
Ranbp2 Irgm1 Igtp Mtor Frk Ppp3cb Irgm2 Mcoln1

Genes annotated directly: involved in, IEA; ISO (5):
Banf1, Ddx39a, Dtx4, Lyar, Ptpn6

Genes annotated directly: involved in, ISS; IEA; ISO (5):
Mul1, Pim1, Sfn, Trex1, Zdhhc18

Genes annotated directly: acts upstream of or within, ISO | involved in, ISO (6):
Nlrp4e, Nlrp4b, Nlrp4a, Nlrp4f, Cep63, Nlrp4c

Complexes and other annotated entities (1):
- Atg5-Atg12 complex: involved in, IDA PMID:17709747

Further genes annotated to more specific terms (71):
- Nectin2 (nectin cell adhesion molecule 2)
- Slamf8 (SLAM family member 8)
- Serpinb9d (serine (or cysteine) peptidase inhibitor, clade B, member 9d)
- Serpinb9b (serine (or cysteine) peptidase inhibitor, clade B, member 9b)
- Eif4e2 (eukaryotic translation initiation factor 4E member 2)
- Susd4 (sushi domain containing 4)
- Pvr (poliovirus receptor)
- Smim30 (small integral membrane protein 30)
- Isg15 (ISG15 ubiquitin-like modifier)
- Fam3a (FAM3 metabolism regulating signaling molecule A)
- Inpp5d (inositol polyphosphate-5-phosphatase D)
- Serpinb9 (serine (or cysteine) peptidase inhibitor, clade B, member 9)
- Crk (Crk proto-oncogene, adaptor protein)
- Serpinb9h (serine (or cysteine) peptidase inhibitor, clade B, member 9h)
- Arrb2 (arrestin, beta 2)
- Oas1e (2'-5' oligoadenylate synthetase 1E)
- Tgfb1 (transforming growth factor, beta 1)
- Oas1h (2'-5' oligoadenylate synthetase 1H)
- Ins1 (insulin I)
- Samhd1 (SAM domain and HD domain, 1)
- Clec12b (C-type lectin domain family 12, member B)
- Nlrc5 (NLR family, CARD domain containing 5)
- Sh2d1b1 (SH2 domain containing 1B1)
- Lgals9 (lectin, galactose binding, soluble 9)
- Dusp10 (dual specificity phosphatase 10)
- Otop1 (otopetrin 1)
- Tap1 (transporter 1, ATP-binding cassette, sub-family B (MDR/TAP))
- Dnaja3 (DnaJ heat shock protein family (Hsp40) member A3)
- Oas1d (2'-5' oligoadenylate synthetase 1D)
- Pparg (peroxisome proliferator activated receptor gamma)
- Usp18 (ubiquitin specific peptidase 18)
- Parp14 (poly (ADP-ribose) polymerase family, member 14)
- Gfer (growth factor, augmenter of liver regeneration)
- Cnot7 (CCR4-NOT transcription complex, subunit 7)
- Tigit (T cell immunoreceptor with Ig and ITIM domains)
- Stat2 (signal transducer and activator of transcription 2)
- Oas1f (2'-5' oligoadenylate synthetase 1F)
- Serpinb9f (serine (or cysteine) peptidase inhibitor, clade B, member 9f)
- Ttll12 (tubulin tyrosine ligase-like family, member 12)
- Serpinb9e (serine (or cysteine) peptidase inhibitor, clade B, member 9e)
- Arg1 (arginase, liver)
- Igf2 (insulin-like growth factor 2)
- Adar (adenosine deaminase, RNA-specific)
- Oas3 (2'-5' oligoadenylate synthetase 3)
- Klrb1b (killer cell lectin-like receptor subfamily B member 1B)
- Ptpn2 (protein tyrosine phosphatase, non-receptor type 2)
- Gigyf2 (GRB10 interacting GYF protein 2)
- Usp15 (ubiquitin specific peptidase 15)
- Ythdf3 (YTH N6-methyladenosine RNA binding protein 3)
- Ins2 (insulin II)
- Cd96 (CD96 antigen)
- Serpinb9g (serine (or cysteine) peptidase inhibitor, clade B, member 9g)
- Sh2d1b2 (SH2 domain containing 1B2)
- Clec2d (C-type lectin domain family 2, member d)
- Grb2 (growth factor receptor bound protein 2)
- Mettl3 (methyltransferase 3, N6-adenosine-methyltransferase complex catalytic subunit)
- Oas1c (2'-5' oligoadenylate synthetase 1C)
- Serpinb9c (serine (or cysteine) peptidase inhibitor, clade B, member 9c)
- Oas1a (2'-5' oligoadenylate synthetase 1A)
- Vsig4 (V-set and immunoglobulin domain containing 4)
- Serping1 (serine (or cysteine) peptidase inhibitor, clade G, member 1)
- Dcst1 (DC-STAMP domain containing 1)
- Mmp12 (matrix metallopeptidase 12)
- Klre1 (killer cell lectin-like receptor family E member 1)
- A2m (alpha-2-macroglobulin)
- Rps19 (ribosomal protein S19)
- Ythdf2 (YTH N6-methyladenosine RNA binding protein 2)
- Tap2 (transporter 2, ATP-binding cassette, sub-family B (MDR/TAP))
- Ceacam1 (CEA cell adhesion molecule 1)
- Nectin4 (nectin cell adhesion molecule 4)
- Klrd1 (killer cell lectin-like receptor, subfamily D, member 1)

GO term: negative regulation of innate immune response
Any process that stops, prevents, or reduces the frequency, rate or extent of the innate immune response.
Identifier: GO:0045824
Synonyms: down regulation of innate immune response; down-regulation of innate immune response; downregulation of innate immune response
Parent terms: is a negative regulation of response to biotic stimulus; is a negative regulation of defense response; is a negative regulation of response to external stimulus; is a regulation of innate immune response; is a negative regulation of immune response
Regulates: negatively regulates innate immune response
Child terms with annotated genes: negative regulation of complement activation, lectin pathway (2); negative regulation of natural killer cell mediated immunity (32); negative regulation of complement activation, alternative pathway (2); negative regulation of respiratory burst involved in inflammatory response (6); negative regulation of response to type II interferon (6); negative regulation of type I interferon-mediated signaling pathway (27); negative regulation of antifungal innate immune response (2)
